Organism: Homo sapiens
Source: miEAA, NPInter mature

microRNAs (155):
hsa-miR-101-3p, hsa-miR-10b-3p, hsa-miR-1179, hsa-miR-1183, hsa-miR-1200, hsa-miR-1226-3p, hsa-miR-1233-3p, hsa-miR-1243, hsa-miR-1246, hsa-miR-1252-5p, hsa-miR-126-3p, hsa-miR-1269a, hsa-miR-1276, hsa-miR-1279, hsa-miR-1288-3p, hsa-miR-129-1-3p, hsa-miR-129-2-3p, hsa-miR-1290, hsa-miR-1303, hsa-miR-1323, hsa-miR-134-5p, hsa-miR-137-3p, hsa-miR-139-3p, hsa-miR-145-3p, hsa-miR-148a-3p,
hsa-miR-148b-3p, hsa-miR-155-3p, hsa-miR-15b-3p, hsa-miR-16-2-3p, hsa-miR-183-3p, hsa-miR-187-3p, hsa-miR-1910-5p, hsa-miR-194-5p, hsa-miR-195-3p, hsa-miR-19a-3p, hsa-miR-19b-1-5p, hsa-miR-19b-2-5p, hsa-miR-200b-3p, hsa-miR-200c-3p, hsa-miR-204-5p, hsa-miR-205-3p, hsa-miR-2052, hsa-miR-20a-3p, hsa-miR-211-5p, hsa-miR-2115-3p, hsa-miR-214-3p, hsa-miR-217-5p, hsa-miR-219a-1-3p, hsa-miR-221-3p, hsa-miR-222-3p,
hsa-miR-2278, hsa-miR-27b-3p, hsa-miR-298, hsa-miR-29a-3p, hsa-miR-302a-3p, hsa-miR-302b-3p, hsa-miR-302c-3p, hsa-miR-302d-3p, hsa-miR-302f, hsa-miR-30a-3p, hsa-miR-3117-3p, hsa-miR-3118, hsa-miR-3120-3p, hsa-miR-3134, hsa-miR-3136-5p, hsa-miR-3143, hsa-miR-3145-3p, hsa-miR-3157-5p, hsa-miR-3163, hsa-miR-3166, hsa-miR-3167, hsa-miR-3200-3p, hsa-miR-330-3p, hsa-miR-335-3p, hsa-miR-338-3p,
hsa-miR-33a-3p, hsa-miR-33b-3p, hsa-miR-340-3p, hsa-miR-345-5p, hsa-miR-34b-3p, hsa-miR-373-3p, hsa-miR-376a-5p, hsa-miR-377-3p, hsa-miR-378a-3p, hsa-miR-378b, hsa-miR-378c, hsa-miR-379-3p, hsa-miR-382-3p, hsa-miR-384, hsa-miR-411-3p, hsa-miR-422a, hsa-miR-4256, hsa-miR-4257, hsa-miR-4261, hsa-miR-4268, hsa-miR-4272, hsa-miR-4274, hsa-miR-4275, hsa-miR-4279, hsa-miR-4282,
hsa-miR-429, hsa-miR-4291, hsa-miR-4311, hsa-miR-4326, hsa-miR-433-3p, hsa-miR-450b-3p, hsa-miR-483-3p, hsa-miR-490-3p, hsa-miR-494-3p, hsa-miR-495-3p, hsa-miR-501-3p, hsa-miR-507, hsa-miR-508-3p, hsa-miR-510-5p, hsa-miR-513a-3p, hsa-miR-517-5p, hsa-miR-543, hsa-miR-544a, hsa-miR-548c-3p, hsa-miR-548d-3p, hsa-miR-548h-5p, hsa-miR-548j-5p, hsa-miR-548k, hsa-miR-548l, hsa-miR-548o-3p,
hsa-miR-548p, hsa-miR-548v, hsa-miR-548w, hsa-miR-548x-3p, hsa-miR-551b-3p, hsa-miR-556-3p, hsa-miR-557, hsa-miR-568, hsa-miR-569, hsa-miR-570-3p, hsa-miR-571, hsa-miR-583, hsa-miR-586, hsa-miR-590-3p, hsa-miR-616-3p, hsa-miR-618, hsa-miR-641, hsa-miR-664a-3p, hsa-miR-7-1-3p, hsa-miR-7-2-3p, hsa-miR-761, hsa-miR-767-3p, hsa-miR-802, hsa-miR-873-5p, hsa-miR-876-3p,
hsa-miR-888-3p, hsa-miR-891b, hsa-miR-922, hsa-miR-943, hsa-miR-96-3p

microRNA set: CLINT1
